# Synaptic Transmission, Glutamatergic (GO:0035249)

Organism: Homo sapiens
Source: Enrichr library GO Biological Process 2026
Set type: genes annotated to a Gene Ontology biological process
Resource: http://www.geneontology.org/

Genes (28):
CNIH2, CNIH3, GRIA1, GRIA2, GRIA3, GRIA4, GRID1, GRID2, GRIK1, GRIK2, GRIK3, GRIK4, GRIK5, GRIN2A, GRIN2B, GRIN2C, GRIN2D, GRIN3A, GRIN3B, NAPA, NAPB, SLC17A6, SLC17A7, SLC17A8, SLC1A4,
UNC13A, UNC13B, UNC13C
